Organism: Mus musculus
Source: Enrichr library MGI Mammalian Phenotype 2017
Set type: genes associated with a phenotype

Genes (9):
- Adh7 (alcohol dehydrogenase 7 (class IV), mu or sigma polypeptide)
- Gpr37 (G protein-coupled receptor 37)
- Hdc (histidine decarboxylase)
- Hipk2 (homeodomain interacting protein kinase 2)
- Nr4a2 (nuclear receptor subfamily 4, group A, member 2)
- PCDHA
- Pitx3 (paired-like homeodomain transcription factor 3)
- Prkn (parkin RBR E3 ubiquitin protein ligase)
- Spp1 (secreted phosphoprotein 1)

Set: MP:0000836 abnormal substantia nigra morphology
